Phenotype: midline column
Species: Danio rerio
Database: ZFIN single-gene phenotypes, by affected structure or process
Identifier: ZFA:0000241
Parent terms: is a anatomical entity; is a anatomical cluster; part of reticular formation
Child terms with annotated genes: raphe nucleus (8)
Aspect: zebrafish anatomy

Genes whose perturbation gives this phenotype (2):
- nop56 (NOP56 ribonucleoprotein homolog): (decreased distribution) nop56<sa12582/sa12582> ZDB-PUB-220827-10
- rcor1 (REST corepressor 1): (increased distribution) rcor1<sbu54/sbu54> ZDB-PUB-190714-6

Further genes annotated to more specific terms (8):
- kiss1 (KiSS-1 metastasis suppressor)
- ntrk2b (neurotrophic tyrosine kinase, receptor, type 2b)
- npc2.1 (NPC intracellular cholesterol transporter 2, tandem duplicate 1)
- cdnf (cerebral dopamine neurotrophic factor)
- fgfr1a (fibroblast growth factor receptor 1a)
- pitpnc1a (phosphatidylinositol transfer protein cytoplasmic 1a)
- tph2 (tryptophan hydroxylase 2 (tryptophan 5-monooxygenase))
- cyp19a1a (cytochrome P450 family 19 subfamily A member 1a)
